Organism: Homo sapiens
Source: ChEA3 tissue library, colon
Content: genes co-expressed with the factor in samples of this tissue

Co-expressed genes (300):
CNOT6, SNRNP200, CSNK2A2, QSER1, PRPF8, PRRC2B, GTF3C4, TRRAP, ZBTB5, MAPRE1, SRSF6, FMR1, LSM14A, ZKSCAN8, PAPOLA, RAD21, HUWE1, PSME4, LARP1, NSD2, CTD-2010I16.1, CELF1, SMARCC1, DIDO1, GMPS,
RBM12, KHDRBS1, SPEN, UBFD1, SS18L1, HNRNPK, SYNCRIP, EP400, TTI1, NKRF, RBM26, SPIN3, CRKL, RFX7, MKI67, YTHDF1, ZNF318, TASOR2, CUL4B, USP7, TAF4, KDM3B, CDK12, GSPT1, CBX5,
DDX46, WAC, ASXL1, NFAT5, GPATCH8, ATIC, HNRNPA3, MBTD1, PM20D2, SETD5, FBXO11, SMC1A, CASP2, SLC25A36, SOCS5P4, RAD23B, POM121C, OTUD4, DHX9, PUM2, IPO5, ZC3H11A, LATS1, PABIR2, ATXN1L,
PURB, CAPRIN1, POM121, DCAF7, RALGAPB, CHD4, SON, FAM199X, IPO8, PHF8, WDR35, HNRNPU, TOP1, XPO1, MLLT10, DIAPH1, HNRNPDL, KMT2A, YLPM1, RBAK, NUP153, FUBP1, TNRC6A, NAT10, TUBGCP3,
RC3H2, FRAS1, ZBTB26, DHX33, XPO4, MTMR1, PTPN11, BCOR, MATR3, ZNF609, KPNA3, AHCTF1, DDI2, HCFC1, ICE1, THAP12, PRRC2C, STK35, TPX2, PHF10, GANAB, QSOX2, U2SURP, CSNK2A1, MDC1,
BRD3, HTATSF1, LARP4B, ELAVL1, XPO5, CPAP, MED13L, CNOT1, TOPBP1, ASXL2, ZCCHC14, SSRP1, ATP11A, PNN, UBP1, GXYLT1, SMC4, CEP95, GTF3C1, EIF3A, CDK5RAP2, TRIM44, ANKRD11, CHD6, ZBTB12,
KPNB1, MAML1, PABPC1, NONO, DNAAF5, NAP1L1, UBQLN1, RNMT, FOXJ3, UBXN7, UBA2, HNRNPA1, MED14, AKAP11, ANKRD61, RBM4, PRPS1P2, IPO9, CHAMP1, YWHAG, SRP68, TICRR, THOC2, VAPB, LSM14B,
AHCY, CKAP2L, TXLNG, TCEA1P4, PSMD5, ZMYM4, PRP4K, AC090945.1, PUS7, ZNF664, PIP4K2B, MSI2, BPTF, PATL1, INO80, HNRNPH1, BCLAF1, ACVR2B, NEMP1, BCORL1, TAS2R6P, PAK2, EIF4G1, UBE2FP3, TMEM123,
ZBTB39, USP24, MIEF1, RYK, SMG7, ABCC1, HMGXB4, TFDP1, KHSRP, FXR1, FBXO41, TET3, ZNF146, UBN2, TTF1, MAP3K7, DDX42, CSE1L, TSSK4, FKTN, R3HDM1, SMARCD1, MRGBP, LRCH1, OSBP,
FMNL2, NIPA1, BRAF, NSD1, SMARCA1, ZNF202, TP53BP1, TENT4A, XRCC5, IPO7, NIPBL, KAT6A, GSK3B, RFXAP, NCOA6, SET, SRSF1, BAZ1B, SETD2, HNRNPD, CHML, CSPP1, NRDC, ILF3, AGBL5,
CCT6A2P, BOD1, RPA1, USP12, ZBTB6, HNRNPF, NUDT5, FAF2, PHF6, PKP4, AGO2, SMC3, ANKRD40, ASB1, NPEPPS, MECP2, CPSF6, CBL, ASIC1, HSFX1, FUS, TCFL5, RLIM, FUBP3, GABPA,
NCAPD2, KLHDC10, TIAL1, USPL1, HPRT1, FBXO45, SUPT6H, NAA15, SEPHS1, MTX3, ERCC6L, USP22, YEATS2, BRWD3, RSL1D1, XRN2, B4GALT5, XPO7, SF3B3, ANAPC1, ABCA11P, OGT, E2F3, CUL4A, STRN

Transcription factor: ADNP (activity dependent neuroprotector homeobox)
